Organism: Homo sapiens
Source: Human Reference Atlas ASCT+B tables
Organ: palatine tonsil.copy

Protein markers (6):
- Desmin
- KRT18 (keratin 18)
- KRT19 (keratin 19)
- KRT7 (keratin 7)
- KRT8 (keratin 8)
- Vimentin

Cell type: reticular cells, palatine tonsil.copy
Located in: diffuse lymphoid tissue
